Organism: Homo sapiens
Source: GenCC gene-disease validity submissions

Genes (1):
- PLCD1 (phospholipase C delta 1): supportive (autosomal dominant, Orphanet) PMID:21665001

Disease: leukonychia totalis
Identifier: MONDO:0016557
